# methyl jasmonate methylesterase activity

Organism: Arabidopsis thaliana
Source: Gene Ontology annotations
Aspect: molecular function
Evidence codes: IDA direct assay; IEA electronic annotation; IMP mutant phenotype

Catalysis of the reaction: S-adenosyl-L-methionine + a jasmonate = S-adenosyl-L-homocysteine + a methyljasmonate.

Genes annotated directly (1):
- JMT (jasmonic acid carboxyl methyltransferase): enables, IDA PMID:11287667; IMP PMID:11287667; IEA

Identifier: GO:0030795
Synonyms: S-adenosyl-L-methionine:jasmonic acid carboxyl methyltransferase activity
Parent terms: is a S-adenosylmethionine-dependent methyltransferase activity
